# PAR polarity complex

Organism: Canis lupus familiaris
Source: Gene Ontology annotations
Aspect: cellular component
Evidence codes: IEA electronic annotation

A protein kinase complex that is required for the establishment of a cell polarity axis during the cell division cycle. Binds directly to activated CDC42 GTPase and is required for orchestrating a cellular gradient of CDC42. In S. cerevisiae components are: BEM1, CDC24 and CLA4; from worms to vertebrates it contains a PAR6 protein, PAR3 protein and an atypical PKC.

Genes annotated directly (2):
- PARD6A (par-6 family cell polarity regulator alpha): part of, IEA
- PRKCI (protein kinase C iota): part of, IEA

Identifier: GO:0120157
Synonyms: apical polarity complex
Parent terms: is a serine/threonine protein kinase complex
